# glucose-6-phosphate transmembrane transporter activity

Organism: Rattus norvegicus
Source: Gene Ontology annotations
Aspect: molecular function
Evidence codes: IMP mutant phenotype; ISO sequence orthology

Enables the transfer of glucose-6-phosphate from one side of a membrane to the other. Glucose-6-phosphate is a monophosphorylated derivative of glucose with the phosphate group attached to C-6.

Genes annotated directly (1):
- Slc37a4 (solute carrier family 37 member 4): enables, IMP PMID:12062448; ISO

Further genes annotated to more specific terms (2):
- Slc37a1 (solute carrier family 37 member 1)
- Slc37a2 (solute carrier family 37 member 2)

Identifier: GO:0015152
Parent terms: is a hexose phosphate transmembrane transporter activity
Child terms with annotated genes: glucose 6-phosphate:phosphate antiporter activity (3)
